AscG iModulon
Escherichia coli K-12 MG1655, iModulonDB, dataset precise815

Regulator: AscG and Crp
Category: Carbon Metabolism
Overlap with the known regulon: precision 67%, recall 50%
Method: independent component analysis of an RNA expression compendium
Expression variance explained: 0.08%

Member genes:
- ruvA (b1861): Holliday junction branch migration complex subunit RuvA [Replication, recombination and repair]
- ascF (b2715): beta-glucoside specific PTS enzyme IIBC component [Carbohydrate transport and metabolism]
- ascB (b2716): 6-phospho-beta-glucosidase AscB [Carbohydrate transport and metabolism]
